ZNF491 (zinc finger protein 491)
Homo sapiens, ChEA3 tissue library, breast

Content: genes co-expressed with the factor in samples of this tissue

Co-expressed genes (300):
TRBV10-3 EGLN1P1 RPL23AP72 LETM1P2 RP11-172C16.4 YPEL4 NTRK1 RP6-29D12.2 OR7E154P HOXD4 KRT35 SLC22A11 OR51V1 CNIH2 RP11-643N23.2 FAM25BP KRTAP5-4 NPAS4 FKBP4P8 ABCC6P2 NKX6-1 SUMO2P3 SCN2B QRFP SOX21
WBP1LP11 OR7H1P OR51A5P KCNV2 GSTM2P1 AC005255.6 SLC66A2P1 C11orf87 OR5F2P TSEN15P3 TMEM59L RP11-767C4.1 IL27 KRTAP12-4 SLC6A18 MYO1H OR7A10 RP11-12D5.3 IGHV3-54 HTR1A OR10B1P REM2 KRTAP9-12P IFNA5 SLC2A7
AC016696.1 RP11-347H15.6 TOMM22P3 RP11-457P14.6 PRSS3P5 RP4-620E11.5 RP11-158C21.2 OR10H5 SYF2P1 RPL30P6 CTBP2P3 RP11-113D6.3 DNAH17 PITX3 RPL12P45 RPL12P40 AC006326.3 SDHCP1 ZACNP1 RP11-788A1.1 RP1-144C9.2 OR2J3 RP11-758I14.2 TMEM38A TSEN2P1
FTLP16 OR7E97P RP11-328P23.2 RP11-350E12.5 RPL6P2 OR10Q2P OR1E1 RP5-1014O16.1 MYBPC3 AC114783.1 RP11-136I13.1 H1-7 CNN2P1 JPH3 CLIC4P3 CHCHD4P5 NAP1L4P2 TEX44 RP11-1166P10.6 PPY KRTAP10-12 RPL23AP3 RP11-139E19.2 SRRM4 ERVW-2
LCN8 KRT3 TRBV29OR9-2 RP11-368M16.6 PSMA3P1 HMGN2P21 CD300C GLRA4 RABGEF1 CFL1P8 CYCSP44 OR13J1 MTND4P8 ADGRB2 SUPT20HL1 GPHB5 STOML1 RP11-566K19.8 FGD2 RP11-832N8.1 KRT18P14 OR6L1P PRM2 RPL23AP83 RPL36AP33
RP11-535I24.2 GEMIN8P3 OR6C75 OR5M3 SCRT1 GK2 DEFT1P TRGV5P ASIP RPL17P35 FKBP4P7 ALX1 RP4-673D20.3 CDH16 ACTL7A LRRC3C PPP2R2B OR2AG2 MBL3P PRM3 SLC29A4P1 RPN1 TRBV7-2 BSN RP11-216M21.8
RP11-320P11.1 RPSAP65 KIF4B SLC22A25 TNFRSF8 DMRTC1 CYCSP40 RP11-639F1.3 SLC25A5P9 PAICSP2 SLC5A11 RPL12P18 OR14K1 RP11-388E23.3 RP11-629P16.1 ZNRF4 AL356806.3 OR7E19P SPATA31F3 RP11-415K20.1 SLC22A8 RP11-160N1.8 RP11-374M1.10 TARS2P1 PHOX2A
CD40 AC012354.8 SLC6A2 GS1-388B5.3 ZNF584 OR9Q2 RPL35AP35 KIR2DS4 ATP6V1E1P1 MAPKAPK5P1 C20orf202 PHKG1P2 CARMIL3 CTD-2195M18.2 RAB6B CTD-2571E19.3 DPF1 ALG1L12P RP11-336N8.2 ZSCAN1 NYNRIN WDR87 OR1E3 JHY TNP2
ALPK2 RP11-561N12.5 RP11-340I6.5 ESPNL PRDM10 MAGEE2 AOC4P SAGE3P RCC2P4 RPL23AP12 FTLP4 RP11-203F10.1 OR8D2 SLC25A47P1 RP11-740N7.4 SLX9P3 MAFA RPL12P43 CYP11B2 CDV3P1 TMEM225 GARIN5B RP11-146D12.5 VWA3B GAST
CTD-2021A8.2 CCM2L DGKG LUZP2 CDRT15 KASH5 CTD-2026D23.1 RP11-364M6.1 CHCT1 APOBR CICP11 ASMT TRIM60P19 DKKL1P1 RPS17P8 RP4-593M8.1 RUNDC3B RHBG RP11-402P6.15 SIGLEC20P ARF1P3 RP11-555K2.2 RP11-478C1.8 MRPS17P1 SOX3
OR8R1P TARDBPP2 KRT18P34 PAICSP3 ERP29P1 FAM153CP GHRHR OTP RP1-319M7.2 GPR148 RP1-95L4.4 BHLHE23 RPL23AP41 TMEM179 GSG1L SIGLEC1 RP11-613E4.5 TEX26 ZNF69 OR2Y1 TRBV20OR9-2 RP4-756H11.4 MED15P9 IGHV1-24 DBX1
CTD-2587H24.1 PRPF40B RPS6P23 OR51D1 RP11-344N17.12 GPC5 TRBV11-3 ABC12-47964100C23.1 NR2E1 HRK TRBC1 PROK1 RP11-814E24.3 OR7A15P HNRNPDLP4 RP11-77O7.1 USP17L5 RP11-689E3.2 VPS37D RP11-508N22.9 RP11-613E4.4 PPIAP1 TCP10L3 AKAP6 AC118758.1
